Organism: Mus musculus
Source: miEAA, GO Annotations indirect mature

microRNAs (1):
- mmu-miR-541-5p

microRNA set: peptidyl-lysine modification to peptidyl-hypusine (GO:0008612)
